Organism: Homo sapiens
Source: Enrichr library Rummagene transcription factors
Set type: gene sets mined from supplementary tables of open-access papers
Resource: https://rummagene.com/

Genes (271):
AASDHPPT ABAT ABCD1 ABHD6 ACAA1 ACAA2 ACADM ACADSB ACADVL ACAT1 ACBD5 ACO2 ACOT7 ACSF2 ACSL5 ACY1 ADA ADH4 AHCYL1 AHR AIDA AIFM1 AKR1B10 AKR1B15 AKR7A2
AKR7A3 AKR7L ALDH1A1 ALDH3A2 ALDOB ALPG ALPI ALPP ANK3 ANXA13 AOC1 APBB1IP APOA4 APOC2 APOC3 ATP2B1 BDH2 BLOC1S3 BPHL CAMP CASP1 CAT CBR1 CCDC86 CD14
CD209 CD74 CES2 CHGB CLCC1 CLIC5 CMBL CPS1 CPT1A CPT2 CRAT CRYL1 CSE1L CSTF3 CYB5A CYBB CYP2C18 CYP2C19 CYP2C9 CYP2J2 CYP2S1 CYP3A5 CYP4F3 DDAH1 DDX21
DDX5 DECR1 DEFA5 DGAT1 DHRS11 DHX32 DHX9 DLD DNMT1 DPCD DPP4 DTX3L EARS2 EEF2 EIF2A EIF4G1 EIF4G2 EPHX1 EPHX2 EPX ETFB ETFDH FABP1 FABP2 FASN
FAU FBP1 FEN1 FMO5 GALT GBP1 GBP2 GBP3 GCA GCHFR GDA GIMAP7 GIPC2 GLOD4 GPD1 GPT GSR GSTA1 GSTA2 GSTA3 GSTA5 HAAO HADHA HADHB HEBP1
HMGCS2 HNRNPAB HNRNPM HSD17B2 HSDL2 HSPA4 HSPH1 IMPDH2 IRF9 KHK KPNA2 LCT LDHB LGALS9 LGALS9B LGALS9C LHPP LPCAT1 LRRC59 LSM2 LTF LYN MAOA MAPK9 MCM2
MCM3 MCM4 MCM5 MCM6 MCM7 METTL26 MME MNDA MPO MPST MS4A18 MTARC2 MTTP MYO1F NAMPT NAT10 NAXD NCAPD2 NCAPG NHERF1 NMI NOP53 NOS2 NUDT16 OAT
OGDH PABPC1 PABPC3 PARP14 PARP9 PARVG PBLD PCK2 PDCD11 PDK2 PDK3 PDK4 PEBP1 PEPD PES1 PFDN5 PGRMC1 PGRMC2 PIGR PKLR PLIN3 POLD1 POR PRIM2 PRTN3
PSME3 PXMP2 PYHIN1 RAC2 RBM3 RBP2 REEP6 RNF213 RPL11 RPL18 RPL22L1 RPL27 RPL27A RPL30 RPL38 RPL7 RPS13 RPS7 RRM1 RRM2 RRM2B RRP12 S100A8 S100A9 S100G
SCIN SCP2 SEC14L2 SERBP1 SI SLC13A2 SLC25A20 SLC27A4 SLC2A2 SLC2A5 SLC5A1 STAT1 STAT2 STAT3 SUCLA2 SUCLG2 SULT1A1 SULT1A2 SULT1A3 SULT1A4 SULT1B1 SULT2A1 SUPT16H TAP1 TAP2
TAPBP TFG TFRC TKFC TKT TMEM192 TMSB10 TREH TRIP12 TST UBL7 UGT1A10 UGT1A7 UGT1A8 UGT1A9 UGT2A1 UGT2A3 UQCRB VIL1 VRK1 WARS1

Gene set: PMC7887593-ADVS-8-2003526-s002.xlsx-TT AR Vs BR-Gene Name AR
Study: PMC7887593
